Organism: Drosophila melanogaster
Source: Gene Ontology annotations
Aspect: biological process
Evidence codes: IMP mutant phenotype

Genes annotated directly (1):
- Vsx1 (Visual system homeobox 1): involved in, IMP PMID:18723351

Further genes annotated to more specific terms (28):
Actbeta, aPKC, babo, bun, Cdc37, Cka, Dap160, daw, dpn, E(spl)m3-HLH, E(spl)mbeta-HLH, E(spl)mgamma-HLH, esg, Fmr1, hh, Hsp83, InR, klu, mir-124, mir-ban, Mob4, N, nerfin-1, pros, Rheb,
Smox, trol, zld

GO term: positive regulation of neural precursor cell proliferation
Any process that activates or increases the frequency, rate or extent of neural precursor cell proliferation.
Identifier: GO:2000179
Parent terms: is a positive regulation of cell population proliferation; is a regulation of neural precursor cell proliferation
Regulates: positively regulates neural precursor cell proliferation
Child terms with annotated genes: positive regulation of neuroblast proliferation (28)
